Curated Gene Ontology annotations of one organism
Evidence codes: ISS sequence or structural similarity

plasma membrane (cellular component, GO:0005886)
- virD4 (Type IV secretion system-coupling protein VirD4): located in, ISS

ATP hydrolysis activity (molecular function, GO:0016887)
- virD4: enables, ISS

Organism: Martinezella rhizogenes
